Organism: Gallus gallus
Source: Gene Ontology annotations
Aspect: cellular component
Evidence codes: IBA biological aspect of ancestor; IEA electronic annotation

Genes annotated directly (2):
- APOC3 (apolipoprotein C3): part of, IBA
- PCYOX1 (prenylcysteine oxidase 1): part of, IEA

Genes annotated directly: part of, IBA; IEA (4):
APOA1 APOA5 APOB APOA4

GO term: very-low-density lipoprotein particle
A triglyceride-rich lipoprotein particle that is typically composed of APOB100, APOE and APOCs and has a density of about 1.006 g/ml and a diameter of between 20-80 nm. It is found in blood and transports endogenous products (newly synthesized cholesterol and triglycerides) from the liver.
Identifier: GO:0034361
Synonyms: very-low-density lipoprotein complex; VLDL complex; VLDL particle
Parent terms: is a triglyceride-rich plasma lipoprotein particle
